Structure: serotonergic SE2 neuron
Species: Drosophila melanogaster
Database: Alliance of Genome Resources curated wild-type expression
Description: Serotonergic neuron of the second cluster of serotonergic neurons of the subesophageal zone.
Identifier: FBbt:00100391
Synonyms: SE2 neuron; subesophageal ganglion neuron 2; subesophageal ganglion SE neuron 2
Parent terms: is a gnathal ganglion neuron; is a serotonergic SE neuron
Child terms with annotated genes: larval serotonergic SE2 neuron (1); adult serotonergic SE2 neuron (2)

Genes expressed here (1):
- SerT (Serotonin transporter): (adult stage, in situ reporter) PMID:29321732

Further genes annotated to more specific terms (2):
- Trhn (Tryptophan hydroxylase neuronal)
- ple (pale)
